Therapeutic Target Database, successful target

Drugs by highest clinical status
Approved: Gabexate (inhibitor); Aprotinin (modulator); Nafamostat (inhibitor)
Phase 4: Sivelestat sodium hydrate (inhibitor)
Phase 2: VT-111a (modulator); Camostat (inhibitor)
Discontinued in Phase 3: Sepimostat mesylate (modulator)
Preclinical: VT-111 (inhibitor)
Terminated: NPI-1999 (inhibitor); SDZ-MTH-958 (modulator)


Target: Serine protease unspecific (SP)
